Organism: Mus musculus
Source: Mouse Genome Informatics, Mammalian Phenotype annotations of single-gene genotypes

Genes whose perturbation gives this phenotype (1):
- Cpa3 (carboxypeptidase A3, mast cell): Cpa3<tm3(icre)Hrr>/Cpa3<+> PMID:22101159

Phenotype: absent mast cells
any structural anomaly of a cell that is found in almost all tissues containing numerous basophilic granules and capable of releasing large amounts of histamine and heparin upon activation; progenitors leave bone marrow and mature in connective and mucosal tissue; mature mast cells are found in all tissues, except the bloodstream.
Identifier: MP:0011696
Parent terms: is a decreased mast cell number
